Organism: Homo sapiens
Source: ChEA3 tissue library, other lower GI
Content: genes co-expressed with the factor in samples of this tissue

Co-expressed genes (300):
HMGN2P46, CLDN34, CCDC200, RRN3P3, MLYCD, RSU1P2, RPS10P14, KRT8P31, CARD14, GTF2IP12, AP000347.4, RP11-353N4.5, TINCR, HERC2P4, RP11-252A24.2, RP11-451G4.2, SLC9A7, RP11-407P15.1, RP11-849H4.2, TRIM58, GUSBP2, PA2G4P4, PTPRVP, RP11-52B19.10, SUGT1,
ZC3H10, CHFR, MT1JP, GRIP2, SLC68A1, BMS1P4, SLC71A3P, AC093642.5, CHRNA5, ERCC4, TMEM191C, ZNF778, USP3, IKZF3, RAB40AL, ADRA1A, CCDC180, FAM86FP, PDP2, MRPL35P3, ATP6V0D2, EIF4ENIF1, RCL1, SUZ12P1, LINC00674,
AC002429.5, TDH, RPL13P6, GPR55, RP11-43F13.1, ADPRHL1, ALKBH6, GAN, RP11-574K11.31, KIF28P, RP11-6B6.3, SMIM2, FBXW10B, TRGV2, CR848007.2, NANOG, SPDYE15, LASP1NB, PDXDC2P, AL365273.1, ALX3, PMM2, LLNLF-173C4.1, NANOS1, SMIM31,
C2orf92, SPDYE1, RP13-512J5.1, RP11-497H16.7, ANOS2P, RP11-574E24.3, GPR61, RP13-726E6.2, INSL6, SPINK7, OR2U1P, METTL21EP, SLC50A1, OR2A9P, HNRNPA3P7, RP1-37E16.12, ZNF19, CH17-472G23.2, BCORP1, BMS1P1, AF213884.1, COCH, IDSP1, RP1-283E3.4, NKAPP1,
FSD2, R3HDML, TTC6, KIZ, RP4-614O4.11, RP11-529I21.2, RP3-370M22.8, RP11-368M16.7, CH17-385C13.2, NPM1P43, SERPINA15P, PPP2R2D, KRT18P57, BRI3BP, CFAP92, TMEM191B, PGAM2, RP11-72I2.1, LINC00680, LY6L, ENPP7P3, RP11-403I13.4, PARG, RP11-508N22.9, RPL23AP87,
BMS1P2, RP11-505K9.4, OR5BR1P, IGHVII-44-2, RP11-146D12.6, RP11-327I22.3, LEMD1, CCDC196, FDPSP7, ALDH3B1, PCBP2P1, RPS10P5, OR4B2P, SPAAR, HAUS5, RP11-15B24.5, LINC00431, RP11-690I21.3, CD99P1, LA16C-60G3.6, CTD-2207L17.1, OR8B1P, OR51F4P, RNY4P13, IL9R,
RP11-144C15.1, KRTAP5-11, FAM74A3, OR2A1, RPL23AP11, IL21R, RP11-686G8.1, HSFY2, RP11-12A20.11, MRPS6P2, INCA1, RP1-172N19.1, HLA-DRB6, RP11-403I13.9, PPP1R2P1, SLC25A24P2, LA16C-306E5.2, RPL23AP53, RP11-433C9.3, CTD-2134P3.2, RBMY2TP, NBPF5P, TMEM139, RP11-84A14.6, TIMM23B,
GCSHP3, RP5-1059H15.1, GS1-600G8.4, DEFB109B, OR5BK1P, CCDC150P1, OR2A42, NME2P1, RPL23AP1, PDZK1P1, ESRRAP2, TRBV11-1, HMGN2P20, GLUD1P6, AC007228.8, CSNK1G1, AC114737.3, OR52H2P, RP11-15B24.3, RP11-1305N21.3, SLC25A24P1, PAGE5, AC096579.13, BP-2171C21.2, HMGN2P27,
SLC6A21P, CTC-479C5.6, RP11-119D9.4, RP11-34H11.3, ENPP7P7, ANTXRL, RP11-885B4.2, RP11-345F18.1, VENTXP6, CEACAM20, RP11-586K12.13, AKR1C8, HCG22, CSPG4P13, RP11-402G3.5, CYP4F23P, TRGV1, RP11-128B16.5, ANTXRLP1, CCDC179, ATXN3L, PFN1P4, FAM187B2P, RPL23AP51, RP11-244E17.1,
CTD-2547E10.6, BMS1P21, OR10Y1P, RP11-440I14.4, RP11-303G3.6, ENPP7P1, RP11-23J9.7, SAPCD1, RP11-343C2.9, IFITM4P, HMGN2P35, TRGV3, TMEM247, MOXD2P, TRBV27, RP11-74M13.5, SNX18P26, AC025263.3, XX-FW81066F1.2, GPR79P, ZNF705A, HSD17B13, RP11-495P10.9, ST3GAL1P1, RP11-536C10.20,
RP11-100G15.12, ZP3RP, CTC-250P20.2, UBE2L2, IQANK1, AC130709.1, TRBV11-3, RP11-392E22.5, HMGN2P47, RP11-1223D19.2, LILRP2, RPL23AP18, CH17-478G19.2, AC007283.4, LRRC77P, PFN1P3, RP11-123K3.4, HMGN2P28, RBMY2EP, RP11-98L12.2, NIPA2P1, RP11-141C7.2, TRGV5, RP11-157L3.6, RP11-481L19.3,
BMS1P7, RBBP4P2, IGHEP1, PKD1L3, KRT89P, RP11-141C7.5, PFN1P9, CPLX3, RP11-274B21.13, ANKRD20A4P, RP11-1281K21.2, HCG27, TIRAP, RP11-481L19.2, API5P2, TPTE2P6, OR5BT1P, RP11-551L14.8, RP11-83J16.3, RP11-55J15.2, RP11-23J9.6, RP5-937E21.8, AC073464.7, RP11-550I24.3, ENPP7P4

Transcription factor: ZNF385C (zinc finger protein 385C)
